GO term: regulation of protein stability
Species: Mus musculus
Database: Gene Ontology annotations
Description: Any process that affects the structure and integrity of a protein, altering the likelihood of its degradation or aggregation.
Identifier: GO:0031647
Parent terms: is a regulation of biological quality
Child terms with annotated genes: protein destabilization (65); protein stabilization (242)
Aspect: biological process
Evidence codes: IBA biological aspect of ancestor; IC inferred by curator; IDA direct assay; IEA electronic annotation; IMP mutant phenotype; ISO sequence orthology; ISS sequence or structural similarity

Genes annotated directly (38):
- Mis12 (MIS12 kinetochore complex component): acts upstream of or within, IMP (has input Ccnb1) PMID:32341029
- Npm1 (nucleophosmin 1): acts upstream of or within, IMP PMID:18625840
- Pycard (PYD and CARD domain containing): involved in, IMP PMID:21892172
- Nf2 (neurofibromin 2): acts upstream of or within, IMP PMID:23863479
- Ndc80 (NDC80 kinetochore complex component): acts upstream of or within, IMP (happens during meiotic prophase I; happens during meiotic prometaphase I; has input Ccnb2) PMID:23541922
- Adgrv1 (adhesion G protein-coupled receptor V1): involved in, IMP PMID:24191038
- Usp19 (ubiquitin specific peptidase 19): involved in, ISS; IBA; ISO; IEA
- Rnf149 (ring finger protein 149): acts upstream of or within, IDA PMID:22628551
- Mosmo (modulator of smoothened): involved in, IMP PMID:29290584
- Otud5 (OTU domain containing 5): acts upstream of or within, IMP (has input Rorc) PMID:25470037
- Casp3 (caspase 3): involved in, ISS; ISO; IEA
- Cenpe (centromere protein E): acts upstream of or within, IMP (has input Ccnb2) PMID:23541922
- Tbx3 (T-box 3): involved in, IMP (has input Gli3) PMID:27046536
- Cdkn2a (cyclin dependent kinase inhibitor 2A): involved in, IMP PMID:12154087
- Trim24 (tripartite motif-containing 24): involved in, IMP PMID:19556538; IBA; IEA; ISO
- Asgr2 (asialoglycoprotein receptor 2): acts upstream of or within, IMP PMID:7961705
- Usp28 (ubiquitin specific peptidase 28): involved in, ISS; IBA; ISO
- Bcl2 (B cell leukemia/lymphoma 2): acts upstream of or within, IMP PMID:14660795
- Usp7 (ubiquitin specific peptidase 7): involved in, IMP PMID:27123980; IBA; ISO; IEA
- Negr1 (neuronal growth regulator 1): acts upstream of or within, ISO PMID:27940359
- Asph (aspartate-beta-hydroxylase): involved in, IDA PMID:22123818
- Tada2a (transcriptional adaptor 2A): acts upstream of or within, IMP PMID:20562830
- Gipc1 (GIPC PDZ domain containing family, member 1): involved in, IDA PMID:11546783
- Tada3 (transcriptional adaptor 3): acts upstream of or within, IMP PMID:20562830
- Lyset (lysosomal enzyme trafficking factor): acts upstream of or within, IMP PMID:36074821
- B4galt5 (UDP-Gal:betaGlcNAc beta 1,4-galactosyltransferase, polypeptide 5): involved in, IMP PMID:29415997
- Ubr5 (ubiquitin protein ligase E3 component n-recognin 5): acts upstream of or within, IMP (has input Rorc) PMID:25470037
- Ift46 (intraflagellar transport 46): acts upstream of or within, ISO PMID:17312020
- Mul1 (mitochondrial ubiquitin ligase activator of NFKB 1): involved in, IMP (occurs in primary neuron (sensu Teleostei); has input Mfn2) PMID:24898855; IEA
- Tardbp (TAR DNA binding protein): involved in, IMP PMID:27123980; IEA; ISO
- Lmna (lamin A): acts upstream of or within, IMP (has input Suv39h1) PMID:23695662
- Ctsa (cathepsin A): involved in, IMP (has input UniProtKB:P17046) PMID:12505983; ISS; IEA; ISO
- Ank2 (ankyrin 2, brain): involved in, IC (occurs in sinoatrial node) PMID:18832177
- Nlrp5 (NLR family, pyrin domain containing 5): acts upstream of or within, IMP (has input Khdc3) PMID:18057100
- Qrsl1 (glutaminyl-tRNA synthase (glutamine-hydrolyzing)-like 1): acts upstream of or within, IMP (has input Gatb) PMID:24579914
- Sumo1 (small ubiquitin-like modifier 1): involved in, IMP PMID:21900893
- Tmem25 (transmembrane protein 25): involved in, IDA PMID:31424425
- Kat2a (K(lysine) acetyltransferase 2A): acts upstream of or within, ISO

Genes annotated directly: involved in, IBA (45):
Usp1, Usp10, Usp11, Usp12, Usp13, Usp15, Usp16, Usp17la, Usp17lb, Usp17lc, Usp17ld, Usp17le, Usp18, Usp2, Usp20, Usp21, Usp22, Usp24, Usp25, Usp26, Usp27x, Usp29, Usp3, Usp30, Usp31,
Usp32, Usp33, Usp34, Usp35, Usp37, Usp38, Usp40, Usp42, Usp43, Usp44, Usp45, Usp46, Usp47, Usp48, Usp49, Usp5, Usp50, Usp51, Usp9x, Usp9y

Genes annotated directly: involved in, IEA; ISO (25):
- Dad1 (defender against cell death 1)
- Gnl3l (guanine nucleotide binding protein nucleolar 3 like)
- Tert (telomerase reverse transcriptase)
- Hdac6 (histone deacetylase 6)
- Vps35 (VPS35 retromer complex component)
- Hdac8 (histone deacetylase 8)
- Ddrgk1 (DDRGK domain containing 1)
- Lss (lanosterol synthase)
- Rnf128 (ring finger protein 128)
- Sugt1 (SGT1, suppressor of G2 allele of SKP1 (S. cerevisiae))
- Cdkn2aip (CDKN2A interacting protein)
- Ubl4a (ubiquitin-like 4A)
- Bag6 (BCL2-associated athanogene 6)
- Stub1 (STIP1 homology and U-Box containing protein 1)
- Get4 (golgi to ER traffic protein 4)
- Apoa2 (apolipoprotein A-II)
- Lamp2 (lysosomal-associated membrane protein 2)
- Fbxo4 (F-box protein 4)
- Cd81 (CD81 antigen)
- Prkn (parkin RBR E3 ubiquitin protein ligase)
- Fbxo7 (F-box protein 7)
- Srebf1 (sterol regulatory element binding transcription factor 1)
- Lrrk2 (leucine-rich repeat kinase 2)
- Aptx (aprataxin)
- Pinx1 (PIN2/TERF1 interacting, telomerase inhibitor 1)

Genes annotated directly: involved in, ISO (8):
Aurka, Ddost, Hspa8, Insc, Pin1rt1, Siah3, Tomm7, Ywhaz

Genes annotated directly: involved in, ISS; ISO (6):
- Dsg3 (desmoglein 3)
- Nedd4l (neural precursor cell expressed, developmentally down-regulated gene 4-like)
- Pin1 (peptidyl-prolyl cis/trans isomerase, NIMA-interacting 1)
- Pten (phosphatase and tensin homolog)
- Septin8 (septin 8)
- Xbp1 (X-box binding protein 1)

Genes annotated directly: involved in, ISS; IEA; ISO (6):
- Gga3 (golgi associated, gamma adaptin ear containing, ARF binding protein 3)
- Fam107a (family with sequence similarity 107, member A)
- Cmtm6 (CKLF-like MARVEL transmembrane domain containing 6)
- Ccar2 (cell cycle activator and apoptosis regulator 2)
- Hdac3 (histone deacetylase 3)
- Dact1 (dishevelled-binding antagonist of beta-catenin 1)

Genes annotated directly: involved in, ISS; IBA; IEA; ISO (5):
- Ddi2 (DNA-damage inducible protein 2)
- Usp8 (ubiquitin specific peptidase 8)
- Usp4 (ubiquitin specific peptidase 4)
- Usp36 (ubiquitin specific peptidase 36)
- Ddi1 (DNA-damage inducible 1)

Shown not to apply (2):
- Tpr (translocated promoter region, nuclear basket protein): involved in, ISS
- Trim6 (tripartite motif-containing 6): involved in, IMP PMID:22328504

Further genes annotated to more specific terms (268):
Hsp90aa1, Per3, Ipo9, Grn, Utp25, Wdr81, Apoa1, Rragc, Cct2, Cbl, Rab3gap1, Pdcd10, Lamp1, Naa16, Pim2, Dsg1c, Josd2, Senp2, Mfsd1, Nlk, Fbxw7, Kcnu1, Bag2, Akt1, Stk3,
Ppp1ca, Naa15, Gapdh, Dazap2, Ccser1, Telo2, Mdm4, Hcfc1, Epha4, Cul3, Phb2, Mapk8ip3, Crebl2, Cog7, Cdk7, Otud3, Prkaa1, Pak4, Sox17, Cblc, Frey1, Mtmr9, Cct8, Dsg1b, Igtp,
Ccnh, A1cf, Mt3, Taf9b, Bag5, Cdc37, Ptges3, Smo, P3h1, H1f5, Herc2, Derl1, Gps1, Ube2b, Ahsp, Iapp, Kdf1, Ywhag, Siah1b, Isoc2b, Glmp, Dvl3, Ncln, Plpp3, Tnip2,
Trp53, Tmem88, Tmc8, Chfr, D7Ertd443e, Ufl1, Abtb3, Ep300, Naa30, Pdcl3, Dvl1, Creb1, Gpihbp1, Cfp, Afm, Dsc3, Saxo1, Src, Rpl11, Capn3, Hspb1, Smad3, Bag3, Id1, Rnf5,
Ifi30, Serf2, Pex6, Kdm8, D2hgdh, Dsp, Tcp1, Rassf1, Flot2, Chek2, Pex2, Gsn, Tbrg1, Rassf2, Hsp90ab1, Hapstr2, Stk4, Rpl23, Brinp1, Hypk, Bbof1, Dsg1a, Cblb, Rnf139, Cct4,
Tsc1, Zswim7, Crtap, Prkra, Fbxl3, Pink1, Atp1b1, Morc3, Bmp2, Pim1, Serf1, Pfn2, Pik3r1, Coa8, Trex1, Ubr4, Ppib, Calr, Nckap1, Egln3, Ppp1r10, Akt2, Msx1, Nr1d1, Dnaja3,
Golga7, Sox4, Isoc2a, Dcaf11, Bag1, Commd1, Cog3, Stxbp4, Crebbp, Fnip1, Park7, Cuedc2, Bag4, Tbl1x, Syvn1, Wiz, Sppl2c, Gtpbp4, Hip1, Rabl3, Prnp, Sec16a, Mdm2, Hip1r, Pfn1,
Snca, Irgm2, Cd83, Mtrr, Smad7, Cryab, Swsap1, Cbx4, Ctsh, Cdc37l1, Get1, Taf9, Cct3, Dbr1, Aak1, Clec16a, Rad23a, Ccdc88c, Trim39, Atm, Siah1a, Zfp207, Cd74, Flna, Pyurf,
Zbed3, Nop53, Atp1b2, Rps7, Mcm8, Cdc73, Irgm1, Stxbp1, Tesc, Atp1b3, Apbb1, Gnaq, Prkdc, Ift80, Rtn4, Hps4, Mtmr1, Marchf7, Clu, Ip6k2, Igf1, Sirt1, Cct7, Mapk3, Cct5,
Hspd1, Chp1, Ncor1, Phb1, Trim37, Hspa1a, Trim44, Tcf3, Tti1, Csn3, Trim21, Mtor, Sirt6, Pml, Flcn, Plk1, Ehmt1, Cryaa, Cct6a, Tyrobp, Sav1, Rpl5, Ncor2, Tspan1, Wfs1,
Fbxw11, Hspa1b, Pex19, Apbb2, Mylip, Cep63, Wnt10b, Btrc, Tuba1a, Htt, Ctnnd1, Caml, Efna1, Mfsd8, Stx12, Paqr4, Rab21, Tmc6
